GO term: tissue remodeling
Species: Xenopus tropicalis
Database: Gene Ontology annotations
Description: The reorganization or renovation of existing tissues. This process can either change the characteristics of a tissue such as in blood vessel remodeling, or result in the dynamic equilibrium of a tissue such as in bone remodeling.
Identifier: GO:0048771
Synonyms: tissue remodelling
Parent terms: is a multicellular organismal process
Child terms with annotated genes: blood vessel remodeling (1); bone remodeling (3)
Aspect: biological process
Evidence codes: IBA biological aspect of ancestor; IEA electronic annotation

Genes annotated directly (2):
- mmp2 (matrix metallopeptidase 2): involved in, IBA
- plg (plasminogen): acts upstream of or within, IEA

Further genes annotated to more specific terms (4):
- acp5 (acid phosphatase 5, tartrate resistant)
- epas1 (endothelial PAS domain protein 1)
- htr1b (5-hydroxytryptamine (serotonin) receptor 1B, G protein-coupled)
- lgr4 (leucine-rich repeat containing G protein-coupled receptor 4)
